Gene set: H3K9me3 Rectal Smooth Muscle
Species: Homo sapiens
Database: Enrichr library Epigenomics Roadmap HM ChIP-seq
Set type: genes marked by a histone modification in a cell type, from ChIP-seq
Resource: http://www.roadmapepigenomics.org/

Genes (231):
TAL1, NPBWR1, FHL1, NSDHL, MIR9-1, CRH, NTN3, TMEM59L, PCDHB3, DEFB119, ACHE, ZCWPW2, ADAMTS20, MT2A, LONRF3, PENK, GPR101, DPP6, OR10H3, FAM47A, KRT32, LRRC3B, RXFP3, GRHL2, CDX4,
PRR23B, PRSS3P2, CETN2, HPCA, PTH2, ERG, IL36B, SLITRK2, KLK1, GRIN3A, UCP1, ACOXL, MIR9-2HG, FZD9, COL4A3, RNF130, DCAF4L1, EMD, PRR23C, HOXC13, TCHH, WNT6, BGN, SNURF, SLC10A4,
PRSS38, RAET1L, P2RX5, COL2A1, OR5B3, PDZD4, PRSS1, CDC27, PCDHA1, LYPD5, OTOP2, TBX4, HYDIN, CDA, PASD1, OTUD5, KLHL34, SFRP2, SIX3, BPIFA2, G6PD, DCAF8L2, ZNF506, EVX2, DCAF8L1,
OR1F2P, FANK1, GATA1, EVX1, TMEFF2, ZIC3, RPA2, DCAF12L2, HOXD3, FTX, CSTF2, BCOR, ESRP1, OR2AT4, RAET1G, PCDHA7, SLC32A1, RPS6KA3, AGTR1, GPR6, OLIG3, IZUMO1, ZNF735, OR2L13, PRDM14,
TLX2, FERD3L, YIPF6, GABRQ, DCAF4L2, OR1F1, HOXC10, RAET1E, BDNF, HTR1B, GAD1, KCNG2, BARX1, ZDHHC9, PCP4L1, GPR25, SYCP1, AMN, SNX16, FAM47B, POMC, KLHL35, CYYR1, PRPS2, EGR4,
PAPOLB, GNL3L, RAPGEF5, ZNF722, CORO2B, SHOX2, HTR2C, IDS, RAX, XCR1, OGT, DGKZ, HPCAL4, SLC25A5, PABPC5, TARM1, HOXD12, GPR50, PCDHA9, PCDHA10, ADRB1, MAP7D2, MIR127, MYOD1, TEX14,
CLDN3, ARHGAP39, ZNF280B, DCAF4, SLC46A2, SLC35A2, EMX2OS, ABCC8, KCNG3, SEL1L2, TDRD5, HTR1A, PIEZO2, SCRT1, PRSS3, PIGA, GALNT9, OR9G1, RANBP17, HPSE2, FAM135B, GLB1L3, RBM10, ZNF486, FOXD3,
PRDM7, DRD5, TLX1, SGCZ, SUB1, FAAH, PRSS2, RBM3, KCNH4, CCDC166, SOX17, LRG1, MT1X, TBX20, FAM47C, NEUROD1, FBLL1, FAM47DP, LHX1, MEIS2, ZNF679, SOX3, GHSR, DCAF12L1, SLC6A18,
UNC13A, TRPC5, ELAVL2, GPR143, GJD2, NEFH, EGFL6, ACTL6B, NDUFB11, TOX2, GSX2, C1QL4, OR10H4, PRDM9, PCDHB1, NOS1, MAN2A1, RASGEF1A, RAD51C, CNPY1, PNMA2, NUP62CL, CACNG4, PRR23A, UBE2QL1,
CARTPT, COL4A4, TEKT4, VANGL1, DGKK, CACNA1B
